Organism: Homo sapiens
Source: miEAA, miRPathDB GO Biological process mature

microRNAs (3):
- hsa-miR-30a-5p
- hsa-miR-92b-3p
- hsa-miR-433-5p

microRNA set: glutathione metabolic process
